Set: TG(20:1(11Z)/16:1(9Z)/20:3n6)
Species: Homo sapiens
Database: Harmonizome dataset HMDB Metabolites of Enzymes
Link: http://www.hmdb.ca/metabolites/HMDB50459
Set type: metabolite
Association: protein-metabolite associations by manual literature curation
Measurement: association by literature curation

Genes (34):
- APOA1 (apolipoprotein A1)
- APOA4 (apolipoprotein A4)
- APOA5 (apolipoprotein A5)
- APOB (apolipoprotein B)
- APOC3 (apolipoprotein C3)
- APOE (apolipoprotein E)
- CD36 (CD36 molecule (CD36 blood group))
- CEL (carboxyl ester lipase)
- CES1 (carboxylesterase 1)
- CETP (cholesteryl ester transfer protein)
- CPT1A (carnitine palmitoyltransferase 1A)
- CPT1B (carnitine palmitoyltransferase 1B)
- CPT2 (carnitine palmitoyltransferase 2)
- DGAT1 (diacylglycerol O-acyltransferase 1)
- DGAT2 (diacylglycerol O-acyltransferase 2)
- LIPA (lipase A, lysosomal acid type)
- LIPC (lipase C, hepatic type)
- LIPE (lipase E, hormone sensitive type)
- LIPF (lipase F, gastric type)
- LIPG (lipase G, endothelial type)
- LPL (lipoprotein lipase)
- MGLL (monoglyceride lipase)
- MOGAT1 (monoacylglycerol O-acyltransferase 1)
- MOGAT2 (monoacylglycerol O-acyltransferase 2)
- MOGAT3 (monoacylglycerol O-acyltransferase 3)
- MTTP (microsomal triglyceride transfer protein)
- P4HB (prolyl 4-hydroxylase subunit beta)
- PLB1 (phospholipase B1)
- PNLIP (pancreatic lipase)
- PNLIPRP1 (pancreatic lipase related protein 1)
- PNLIPRP2 (pancreatic lipase related protein 2 (gene/pseudogene))
- PNPLA3 (patatin like domain 3, 1-acylglycerol-3-phosphate O-acyltransferase)
- PNPLA4 (patatin like domain 4, phospholipase and triacylglycerol lipase)
- SLC27A1 (solute carrier family 27 member 1)
